Transcription factor: TGIF2LY (TGFB induced factor homeobox 2 like Y-linked)
Species: Homo sapiens
Database: ChEA3 tissue library, liver
Content: genes co-expressed with the factor in samples of this tissue

Co-expressed genes (300):
FRG2JP, RARRES2P10, RP13-150K15.1, VCY, VCY1B, RP11-402P6.9, RP11-359P18.6, MAGEC3, RP11-495P10.9, RARRES2P7, TGIF2LX, RP11-402P6.15, DCAF4L2, RP11-323K10.1, RP11-88I21.1, DCAF8L1, XAGE5, MAGEB6B, RP11-451O13.1, RARRES2P6, OR56A3, CTD-2144E22.11, SLITRK1, CYP4F44P, COL24A1,
RP11-388K12.3, SRSF1P1, NLRP4, PDHA2, CU104787.1, RP11-797H7.1, RP4-659I19.1, MTND2P20, KRTAP9-12P, FMO9P, OR52Q1P, FMO8P, VN1R5, GPR158, OR8B9P, VENTXP3, SSX2B, RPL27AP5, RP11-1E11.1, AC011431.1, TSPY22P, DKKL1P1, PPP1R12BP1, RBMY2FP, DCAF8L2,
RP11-301M17.2, OR8K3, OOEP, BAGE2, CRYGGP, LINC03043, ZNF679, TRAV8-7, RP11-32D4.1, MTCO3P4, RP11-709P2.1, RP11-1217F2.22, DPPA3P3, ZNF735, RP11-570J4.2, RP11-169L17.5, OR52E5, RP11-655G22.2, LSP1P3, WIZP1, RP11-382F24.1, VN1R87P, USP24P1, SLC25A15P4, ATP8A2P1,
RP11-747I9.1, SRIP3, MKRN4P, SAGE3P, PEBP4, FAM8A2P, RP11-359P18.5, TSPY11P, LARP1BP1, RP11-402P6.12, TEX13C, RP11-1217F2.21, ZNF112, H1-7, RP13-16H11.9, ZNF676, RP11-1217F2.19, PPP4R3C, CHEK2P2, ZEB2P1, MAGEC2, GAPDHP49, FMO7P, RPS27P16, RBMY1HP,
GM2AP2, MAGEC1, TPTE, RTN4RL2, YWHAQP9, HTR2C, AP000859.4, WI2-2118C23.2, OR52M2P, HDGFL1, CLUHP1, EFL1P2, RP3-344J20.1, MYH1, RP11-738O11.13, OR56A4, REREP2Y, MTCYBP29, PES1P1, NDUFB9, SYT3, DEFB116, MAGEB2, PAGE1, FEM1AP2,
ACSM1, AC097499.2, COL5A3, RP3-406C18.1, UQCRB, OR52E4, MYO18B, VENTXP5, ZNF402P, RBMXP1, RP13-492C18.2, VCX3A, RP11-326C3.4, CBR1, PHF2P2, HOMER2P1, CSMD1, SPATA31B1P, GPR88, SSX2, RPL10L, SPATA31D1, CSMD3, VN1R21P, RP11-118N24.2,
VCX3B, RP11-510M2.4, DRGX, MTND4P4, CT47A12, DEFB115, MAGEB16, RP11-510M2.8, OR4C49P, RP11-589M2.1, RP11-560A7.1, TEX13B, CTD-3187F8.12, CTD-2269E23.3, MTND4P28, BNIP3P34, NLRP10, SPANXN1, CTC-457E21.10, MTND4P5, AP000362.1, CTD-2134P3.2, RP1-300I2.2, RP11-295P22.3, MTCYBP9,
PRAMEF11, SQSTM1, UBL5P4, VTA1P2, RBMY2YP, RP11-736G13.2, RP11-548K12.13, CLVS2, RP11-131M6.3, COX7B2, TRIM9, RPS2P25, PAGE5, OR7H1P, RNF207, CTC-281M20.3, CNTNAP4, AL354822.1, VCX, AC007064.22, AC125634.1, RP11-347H15.5, ZNF208, BNIP3P36, CA15P1,
IGSF8, AC009517.2, GRPEL2P1, DDX53, RP11-1217F2.18, RLN3, RP11-775L16.1, FGD5P1, SPIB, TULP3P1, SPTBN4, MAGEB1, NPFFR2, BNIP3P29, RP11-452D2.2, RP11-1E11.2, RP11-570J4.1, DERL1, PSMD4, YBX2, RP11-787P24.4, RP11-143N13.4, OR52E6, SSU72L5, OR52L1,
RP11-419C19.1, WDR82P1, CNR1, SFPQP1, AHCYP8, GRM2, BX004987.1, BNIP3P30, CXorf49, CXorf49B, OR8F1P, SPCS1, OR8D1, C2orf69P1, RP11-94P11.3, UBE2U, FAM78B, DUX4L35, COX6C, RP11-419C19.3, CHRM3, BMI1P1, ZNF728, XAGE1A, DSCR4,
IFITM5, RP11-402P6.13, PRDM9, HNRNPCL3, SULT1C2, TP53TG3HP, OR2AT1P, SSU72L4, RP11-305B6.1, BCAN, EPHX1, RBMY2BP, TGM3, TRDN, XAGE1B, CHODL, KRTAP20-4, GUSBP12, TP53TG3GP, MTND5P7, RP11-566H16.1, IGHVII-40-1, OLFM2, BNIP3P31, RP11-23F23.3,
UQCRC1, CTC-451A6.5, MAGEB6, RP11-46B11.2, CD163L1, RARRES2P8, RBMY3AP, GS1-600G8.4, SSU72L3, B4GALNT1, TEX13D, TAC3, CASP16P, KRABD5P1, NLGN4X, DNAH1, MTCO3P30, CTA-246H3.8, VN1R85P, RP11-364B6.2, AC115115.4, CYCSP49, C3orf18, ATP5MC1, FAM50B
